# GO0021895 cerebral cortex neuron differentiation

Organism: Mus musculus
Source: miEAA, miRWalk GO mature

microRNAs (10):
- mmu-let-7b-5p
- mmu-miR-136-5p
- mmu-miR-15a-5p
- mmu-miR-181a-5p
- mmu-miR-19b-3p
- mmu-miR-24-3p
- mmu-miR-301b-3p
- mmu-miR-425-5p
- mmu-miR-541-5p
- mmu-miR-7b-5p
